# superficial stratum of THyB-V

Organism: Mus musculus
Source: Enrichr library Allen Brain Atlas
Set type: genes expressed above or below the brain average in a brain structure
Resource: http://www.brain-map.org/

Up-regulated or higher (301):
Abcc12, Abcg2, Accs, Acer3, Acoxl, Adat2, Adgrv1, Adi1, Afm, Agrp, Aimp2, Akr1b10, Aldh1l2, Aldh2, Alpi, Angel2, Ano1, Apoc4, Appbp2, Ar, Arg1, Arhgap22, Asb4, Atf3, B3gat2,
Baz2b, Bcl2l10, Bcl3, Bik, Bsx, C10ORF10, C19ORF43, C19ORF47, C1ORF100, C1ORF56, C2ORF57, C5ORF45, C6ORF211, CALML5, Calr3, Camsap1, Card11, Casp8, Casq1, Cav1, Ccdc93, Ccl22, Ccnb1, Ccs, Cd96,
Cdh3, Cdk15, Cdk20, Cenpo, Chpt1, Clcc1, Cldn10, Clec4a2, Clpb, Cnga2, Col5a2, COMMD3-BMI1, Cpa5, Crabp2, Crip3, Cst7, Cul7, Cwc15, Cxcr1, Cyb5d2, Cpn1, Cyp1b1, Cyp26a1, CYP4F22, Dcbld1,
Ddx5, Degs2, Dhrs7c, Dnajc16, Dnase1l3, Dnase2a, Dock7, Dpm3, Dpy19l2, Dram1, Dtl, Dusp19, Dusp29, Eaf2, Egf, Emp3, Eno4, Epgn, Ermap, Esco2, Eya4, F3, Fam178b, Fank1, Fars2,
Fastkd5, Fcer1g, Fcgr2b, Fcrl5, Fezf1, Fgf3, Foxj3, Frem1, Frg1, G3bp1, Gabrq, Gba1, Gfi1, Ghrhr, Gjd3, Gna15, Gngt2, Gpat2, Gpc4, Gpr35, Gpx3, Gpx7, Grap2, Grtp1, Gtpbp10,
Gtsf1, Gucy2c, Haus4, Hdc, Hgfac, Hhat, Hook3, Hoxd10, Htr6, Hyal1, Ifit1bl2, Ifitm3, Ifrd2, Il17f, Il21, Il24, Il6ra, Inmt, Insl5, Ints9, Itln1, Kctd19, Kdm4b, KIAA0040, Kif17,
Kif18a, Kif6, Klkb1, Krt14, Lamb2, Liph, Lmbr1l, Lmo1, Lox, Lsm2, Lztfl1, Mafk, Mageb16, Magel2, Maob, Mcm4, Mctp1, Me2, Mep1a, Mettl21a, Mex3d, Miox, Mogat2, Mpg, Mpo,
Mrpl24, Mrps18c, Msrb2, Mtmr10, Mtx2, Myl9, Nadsyn1, Naga, Ncf4, Nfyc, Ngfr, Nhlh1, Nipsnap3a, Npff, Nubpl, Nudcd2, Nup155, Nup43, Nupr1, Otor, P3h1, Panx3, Pcbd1, Pcdhb14, Pcdhb5,
Pde6a, Pdia2, Pdik1l, Pdilt, Peli2, Ggt1, Pgm2, Phf23, Pik3c2g, Pla2g4a, Plac1, Plekho2, Pold2, Polr2c, Pou2af1, Prmt6, Prr5, Psmg2, Pts, Pwp1, Rad51ap1, Ralgps2, Rassf1, Rassf6, Rbm11,
Rbmx2, Recql5, Rhpn1, Riok1, Rnase4, Rnf135, Rnf139, Rnf170, Rnf38, Rnps1, Rpia, Rpl12, Rras2, Rsu1, Rufy4, Ryr3, Sbno2, Sdc4, Sec31b, Serping1, Sftpc, Sh3tc2, Shisa2, Shq1, Shroom1,
Sla2, Slamf9, Slc15a2, Slc17a2, Slc18a2, Slc25a32, Slc4a1, Slc5a11, Slc5a12, Slc5a2, Slc6a20b, Slc6a6, Smc2, Spag11b, Srd5a2, Srms, Srpk3, Stk11ip, Synpo2l, Sytl4, Tapbpl, Tcea1, Tex101, Tgfbr1, Thbd,
Tigd3, Tlr2, Tm9sf4, Tmc6, Tmem219, Tmem38b, Tmem53, Tmprss11d, Tnk1, Tnxb, Top3a, Trim28, Trmt11, Ttll9, Ube2f, Unc119, Ung, Vma22, VN1R4, Vwa1, Wif1, Zbtb11, Zc3h8, Zfp672, Zic5,
ZNF14

Down-regulated or lower (300):
Aars1, Aatk, Abcg1, Abi1, Abtb1, Acbd5, Acsl3, Acsl5, Actr1a, Adgrg1, Ahcyl1, Aip, Akap11, Amd1, Apbb3, Aplp2, App, Por, Arl3, Asb13, Atg3, Atp5f1a, Atp5f1c, Atp5mc3, Atp5mk,
Atp5pb, Atp6v1b2, Atxn2, Brms1l, Brsk1, Bscl2, Btbd2, C14ORF93, C19ORF52, C1ORF131, C5ORF34, C6ORF136, C6ORF222, C7ORF43, Cacnb2, Cacng2, Cadm4, Camsap2, Camsap3, Caskin1, Ccdc124, Ccdc87, Ccdc92, Ccnt2, Cct3,
Cct5, Cd164, Cd248, Cdc27, Cdh20, CDK11A, Cdk8, Ckap5, Clpp, Cltc, Cntnap1, Copz2, Cox5a, Cox6a1, Coxfa4, Cplx1, Cttnbp2nl, Cwc22, Dctn3, Ddx17, Ddx24, Dhx36, Dnaja2, Dnajc15, Dnajc27,
Dpp6, Dync1h1, Eef1a1, Eef2, Epas1, Eprs1, Ercc1, Ezh2, Fgfr2, fh, Flvcr2, Fxr1, Gadd45a, Gak, Galr3, Gde1, Gga3, Gjc3, Glrb, Cycs, Got1, Gspt1, Gtf2f1, Higd2a, Hnrnpr,
Hpgds, Hspa9, Hspd1, Hspe1, Hyou1, Ift88, Il1rapl2, Immt, Insig2, Ints1, Iscu, Ivd, Kansl2, Kars1, Kcnk9, Kctd3, Rbp2, KIAA1279, Klhdc8a, Klhl11, Klhl17, Klhl4, Krt12, Krt26, Lamp1,
Dld, Letm1, Lgi3, Lin52, Lmo4, Lrpprc, Lrrc59, Lrrfip1, Luc7l2, Map1lc3b, Map3k9, Map4k4, Mecr, Mettl3, Morf4l1, Mpst, Mrfap1, Mrpl58, Mrps18a, Mrps27, Mtg1, Mtmr7, Mtrex, Mus81, Nat8l,
Nav2, Naxd, Ncdn, Nckipsd, Ndrg3, Ndrg4, Ndufa9, Necap1, Nfe2l1, Nrip3, Nsmce2, Nup188, Ocln, P2ry13, P4hb, Paf1, Park7, Pdhb, Pdrg1, Pex16, Pfkm, Pgam1, Pgk1, Phyhipl, Pias4,
Pitx1, Pla2g4c, Pla2g4e, Plbd2, Plxnb3, Polb, Pomp, Ppm1a, Ppp1r1b, Ppp1r37, Ppp2r3a, Ppp5c, Prdx5, Preb, Cap1, Psma5, Psmc1, Pspc1, Ptgfrn, Ptprb, Lars1, Rab1a, Rad23a, Rad23b, Rassf3,
Rbm15b, Rbm3, Rbm5, Relch, Rhot2, RNF113A, Rnf214, Rnf220, Rnf6, Rnmt, Rpf2, Rpgrip1, Rrp15, Sae1, Sbds, Scn8a, Sdhb, Serbp1, Aig1, Sf3a3, Sgf29, Sin3a, Sin3b, Slc15a5, Slc1a1,
Slc2a6, Slc45a1, Slc7a4, Smarca5, Smchd1, Smg1, Smndc1, Snap25, Snapc3, Snapc4, Snrpd1, Snx10, Sox8, Sparcl1, Spin1, Spop, Srgap2, Srm, Ssb, St13, St3gal3, Stam, Steap2, Stim2, Stk11,
Rp2, Stmn2, Strbp, Sucla2, Surf1, Tbc1d5, Tbk1, Timm22, Timm44, Tmcc1, Tmem106b, Tmem25, Tmem26, Tmem98, Tmx4, Tpd52l2, Tpr, Tprg1l, Trappc3, Ube2c, Ube2j1, Ube4b, Ubl3, Ubn1, Ubqln4,
Ufm1, Unc80, Uqcr11, Usp31, Vapb, Virma, Vps25, Vwc2l, Wdfy3, Wdr7, Xab2, Rad51, Xrn2, Ywhag, Ywhah, Ywhaq, Ywhaz, Zfp385b, Zfp830, ZNF23, ZNF398, ZNF502, ZNF597, ZNF780A, Zswim7
